Organism: Homo sapiens
Source: ChIP-Atlas target genes
Method: ChIP-seq peaks within 1 kb of the transcription start site, averaged over public experiments; at most 1,000 genes are listed

Genes ranked by mean peak score (1000):
WDR74, POLDIP3, TTI2, C12orf57, SIRT4, KIF12, CCDC80, ATG16L1, DAP, MBD1, PERCC1, TAOK1, MTRNR2L8, ZBTB4, POLR2A, ZFP64, FFAR1, MTRNR2L2, PALS1, ASH1L, TMCO1, RASGEF1B, GADD45B, TSPO2, H4C3,
SNU13, LYNX1-SLURP2, LYNX1, RGPD2, RGPD1, SRSF7, TAF4, KDM4A, CSKMT, C11orf98, PHLDA1, CEP63, ANAPC13, SAV1, DYNC2I2, MKNK2, ZSCAN20, HEXIM1, ING1, FOXP4, PABPN1, TXNDC9, EIF5B, TLX2, GIPC2,
UBB, GLG1, WHR1, DXO, ZNF804A, ATL1, MOB1A, THOC6, TAGAP, HCFC1R1, TIMP3, MTRNR2L9, KRABD2, INTS5, KLHDC7A, RAB11A, NAA38, LDB3, CYB5D1, RHOBTB1, HSPA1B, PABPC1, ZCWPW1, SRGAP2B, MEPCE,
RUMY4, RUMY3, FOXI3, PEX39, GTF2A1, SCAMP3, BTG1, NAGK, PRDX1, MRPL53, CSRNP2, SCRIB, P4HA1, JTB, ELK4, ID4, ZC3H12A, TAF8, DVL2, ARL15, ZNF821, RARB, IER5, DAGLB, UQCRH,
LRRC41, FAM53C, CDC25C, DNAJB4, INTS6, GFOD1, MRPL28, HSP90AB1, DGKE, C17orf67, FGFR1, DDAH2, FLOT1, FUS, ZBTB37, TAF12, PARP2, GLUL, RAD51AP2, H4C12, NXF1, TOMM40, TFRC, RND3, PABPC4,
ATP5F1B, SLC37A4, SCFD1, TAL1, ZC3H10, PYGO2, LOC101928120, ZFP36L1, GADD45A, CALM1, CCAR2, SETDB2, POLR3D, CAB39L, SELENOF, HS2ST1, DNAJC25-GNG10, DNAJC25, USP40, LBH, NDE1, MARF1, H2AX, EIF4A1, UBE2S,
HSP90AA1, CD68, TNPO1, PALLD, HNRNPH1, EPHA2, RAD23A, IFRD1, SCAND1, JPT1, ARL6IP1, BTG2, SETD5, PPP1R12C, TSC22D1, RIC8B, PLK2, H4C1, H3C1, GC, B3GALT4, POLG2, KCNMA1, BAMBI, TMEM126B,
MIDN, DLG2, CABYR, AMDHD2, NABP1, CDK12, C9orf85, ABHD17B, POR, H4C2, MAT2A, SLC44A5, SEC31A, PLAG1, CHCHD7, CCDC59, H4C8, ZNF317, SRSF2, MFSD11, UBC, PTX3, XPR1, SYCE2, DDX3X,
HNRNPA2B1, CBX3, BRINP3, TAOK2, HNRNPAB, BRD4, WDR1, TERF1, CD164, ACTB, POLD1, VASN, TMEM259, MYL6, MYH9, BAIAP2, AFF1, ZNFX1, SMURF2, SLC7A5, TUBA1A, RNF19B, C18orf32, VAMP1, SRSF3,
ERRFI1, CEMP1, GRAMD2A, TAF1D, SDC4, ITGB2, DNAJC9, DDX31, BKGD, SOX9, MTRNR2L10, MMP24OS, MMP24-AS1-EDEM2, GBA1, ANO10, ABHD5, TPM1, RHOB, TRNP1, LDHA, TM4SF1, SNAPC5, MYC, CUL7, TUBB4B,
RSRP1, PCDH10, TOB1, NAT10, H1-2, ABTB1, SRP68, POLR2C, SBNO1, EEF2, USO1, KDM4B, MNMIP1, PDZK1, EEF1A1, EIF4G2, HAPSTR1, SLC3A2, ATAD5, SAP30, CLIC4, MTRFR, UBN1, SLC5A3, NOTCH2NLC,
MRPS6, GLYR1, AMD1, RPL12, LRSAM1, EZR, C19orf53, THBS1, SH3BP4, RUFY1, RELT, PPP1CC, TRAPPC11, RWDD4, NET1, HERPUD1, H4C5, H3C3, TAF15, SLC16A3, SDCBP, CABIN1, YWHAH, UCHL1, TJAP1,
CALM2, SRSF6, RMDN1, CHMP2A, SOX4, FOXP1, UPF3A, TSG101, PTMS, MYLIP, MAB21L4, NFKBIZ, SLTM, BSG, MCTP1, LDB1, H1-10, G3BP1, SLC38A2, NUFIP2, LONP2, ABCC11, RBM25, INTS13, FGFR1OP2,
EEF1AKMT1, CDKN2B, SUMF2, ATP10D, THOC5, SERP1, EIF2A, CYCS, ANKRD17, SRA1, SAMD4B, RPLP0, H4C15, H4C14, ATP6V1B2, INPP5E, BRMS1L, SF3A3, DECR2, CETN3, VGLL2, KIF5B, EIF4A3, CRTC2, CITED2,
ID2, FAM174C, COMMD6, POLR2E, HSPA8, EIF2D, CCDC171, ADSL, S100A2, PNP, SGSM3, RGL2, KLHL21, PRRG2, NOSIP, METRNL, LPIN1, JUNB, BFAR, SUPT20H, SMG5, NUDT4, ATP11B, ZNF326, STK17A,
JUN, GPN1, EIF4A2, EFNB2, CCDC121, PLEKHO2, BRD2, SPATC1L, EGLN1, GANAB, CCNG1, LTBP1, SRRT, ACTN4, TUBB3, TERF2IP, SAP18, NUDT15, KARS1, GPRC5A, DONSON, TMEM138, NDST2, JUND, CYB561A3,
POLB, ORAI3, ZNF26, TM7SF2, SLC1A5, NR2C2AP, GLYCTK, TNRC6B, SLC16A1, OAT, MAD2L1BP, GNAI2, CCNG2, PTMA, MCL1, ZNF425, ZNF398, H4C16, RPS12, H4C11, GPN2, B2M, REC8, PPP1R8, MOV10,
GAPDH, TUBB2A, SVBP, PBLD, KMT5B, HNRNPH3, ERMAP, DLD, RUNX1, FBXW2, CAPN5, VIM, TM2D3, SPIDR, NUCLEOLIN, MYO1E, ARRDC3, RPN1, DNAJB1, CCND1, ZYX, SPTAN1, PNRC1, FCF1, FAM131B,
PRMT2IP, AREL1, WDR33, RASA1, NBEA, MAB21L1, ACOX3, TLCD1, POM121C, TRA2A, SELENOW, RGL3, ORC5, NOTCH2NLA, JMJD1C, TATDN1, NRAS, NDUFB9, INPP4B, CLDN2, SYPL1, SSTR5, GEM, FER, ZNF143,
VMP1, UBE2D1, NHERF1, PTRH2, PRADC1, H4C4, CCT7, ZFAND1, UNC13D, RPS3, RBM34, DYNC1H1, CCNC, ZFAND5, WDR5B, UGP2, TRA2B, SYNRG, RPL10A, RIT1, POMP, GPAA1, DCUN1D1, PGBD4, IER5L,
EMC7, YAE1, UBA3, TRAPPC6B, SGK1, PRMT5, LRCH4, FBXO24, CRLS1, ASH2L, USP54, PPP1R15A, NDEL1, GPR137, DUSP1, TUBA1B, TMEM179B, TOR1AIP2, TAX1BP3, SNX16, FSCN1, EMC6, EHD1, AHCTF1, ZNF286A,
SRRM1, SCARB1, MTFMT, COPS9, CLTA, CLCN3, BZW2, ANKMY2, ZNF34, SOCS1, RGS2, ITPR1, ATP6V1F, TOB2, THADA, RPL3, PMAIP1, PLK3, HSPA1L, HSPA1A, FAM234A, CDKN1A, LEKR1, STK11IP, NEU1,
KAT6A, HEATR5A, H1-5, CWF19L2, ADM, ACIN1, STAT1, SRC, PRDM4, NBPF1, LRPAP1, H2BC21, H2AC21, H2AC20, AMOTL2, TRAF7, SLC25A4, PYROXD2, NFRKB, LRATD2, LFNG, ANK2, RAB11FIP3, NINJ1, FAM177A1,
TTPAL, FYRD1, SNAI1, ODC1, NELFCD, TLCD2, SNRPB, RPAP2, PHPT1, PFKFB3, SLC71A1, MARCHF7, GLMN, DESI2, CS, ARL4D, TUBGCP5, TPRN, SP2, MSH4, HSP90B1, BAZ2B, TANK, SPINDOC, RNF10,
RABGGTA, ESYT2, C5orf24, B4GALT3, BLTP3B, TMEM18, STX17, SMOX, NDUFB1, IFT52, ERAL1, CPSF2, ABHD16A, TARS3, SUB1, SLIRP, SIPA1L1, PTPN1, PRKAG1, OGA, MTHFD2, MRPS35, GABARAP, DDIT4, CPSF6,
ALKBH1, WDR6, RPL23, RBM4, PITRM1, MMAA, GTF2B, ZFTRAF1, CPEB4, TCAF1, SEC23B, RPS27, PTPN2, PDE4DIP, OVCA2, NT5DC3, FXR1, EEF1AKMT2, BCL6, WRAP53, TP53, RPS15A, PRDX3, PDCD1LG2, KLF2,
GET3, FUBP1, FTL, FBXL5, CMTM7, CIZ1, AHR, SLC25A42, RPS26, PSME3, PRPF39, NECAP2, MARS2, EPAS1, DIO2, CTNND1, ADPRS, ADGRL2, USP47, TRAP1, TKT, SOD1, RPL5, PTDSS1, PKN2,
PGAP1, OTUB1, MTF2, MTERF3, H3C10, H2BC8, H2BC11, H2AC8, H2AC11, GLS, HYCC1, FAM117A, BTBD10, TMEM267, TMEM209, SGCB, NDUFS3, MTRNR2L6, LOXL2, KIF27, KBTBD4, IVD, ID1, CYSTM1, COQ9,
CIAPIN1, CHD8, CDK11A, AMIGO3, ZBTB40, TRIM28, SMDT1, SECISBP2, SAXO1, RRAGA, RABEPK, MORC3, KIAA0513, JUP, H2BC26, H2AC25, GTF3C6, B4GALT7, ARIH1, UTP15, TXNDC17, TMEM170A, KIAA0753, YJU2B, ARFGAP2,
ANKRA2, ZMYM1, STK17B, RIC1, COMT, ZBED5, UAP1, TMEM237, TBC1D22A, TAF7, RPL36AL, PTCD2, PSMB2, MRPS27, MGAT2, IGF2R, H3C2, H2BC4, H2AC6, EMP1, DBT, ZNF148, SOCS5, RPL17-C18orf32, RPL17,
MOB3A, IZUMO4, ARGLU1, APLP2, UCKL1, TMEM14B, SHB, RRP36, PDHX, NPM3, MTG1, MSANTD3, KCTD5, GPD2, FAM219B, DYNLL2, APIP, ZMAT2, TMOD3, SPECC1L, SMIM10L1, SLC35E1, SERPINB9, RAP1GDS1, PRH1-TAS2R14,
PMM1, PIM3, OAZ1, NDUFAF3, MYG1, MAVS, ITGB5, HMGCR, HES4, DNM2, DALRD3, COX10, CD320, B3GAT3, TTC21B, TIMP2, TIGD1, ST3GAL3, SLC30A6, PA2G4, NASP, MSANTD2, LRCH3, KLHL11, JMJD8,
EIF4E2, CLIC1, CDO1, CDC42SE2, CDC37L1, CBR4, TRMT10A, SYDE2, SEMA4B, RPL37A, RB1CC1, NGLY1, MTTP, MFSD12, KLF6, FOS, CTNNB1, CRK, BMS1, TMEM41A, TLE1, RPL27A, LIMA1, H2AC19, H2AC18,
ABCF3, UQCRB, SLC35A1, RPL41, NAT14, KLHL12, FAM149B1, ECD, ZBTB39, YWHAG, SFT2D3, SFPQ, SEPTIN11, PTS, PMPCA, PMF1-BGLAP, PMF1, NUP188, NECTIN3, NCOA3, HMGB2, ENTR1, EDC4, DYNLL1, DOLK,
CRB1, CEBPZ, ZNF770, XPO5, URM1, TSSC4, TMEM223, TBL2, SPSB1, SMARCA4, POLH, PHACTR4, MARCHF6, H4C13, H3C11, FZD8, FAM227B, DTWD1, CCDC137, C22orf39, ARL14EP, ANKRD13C, ADH5, VGLL4, TXN,
TTC9C, RPS6, KCNMB2, HNRNPUL2, FBXW9, ADCK5, ULK4, TUBA1C, PRR13, PIM1, PARP4, MTAP, MINPP1, LEMD3, ITFG2, HNRNPLL, FBXO38, FAM107B, CLU, CLNS1A, CLDND1, CHIC2, AP2M1, ZNF577, VPS25,
TPI1, SLFN5, SLC2A1, PIP4P2, HDAC10, GSTP1, ATP2A2, ZNF124, VWA7, TCAIM, SEC62, PRPF4, KDM2A, GTF2H2C, GTF2H2, EED, DNAL1, DHPS, CDC26, BCAM, ANKRD39, ZBTB49, ULK1, UBXN2B, UBTD2,
TLE4, SSBP2, SRSF5, PTGES3, POU2F3, MGRN1, LYAR, LRIF1, DMWD, BNIP3, ZFP36L2, ZDHHC5, TNFRSF10D, TEAD1, RPE, P3H1, NMD3, NEBL, LMNA, KANSL3, JMJD7-PLA2G4B, JMJD7, EPM2A, DDX6, DCPS,
CTSB, ABCA7, ZNF383, ZBTB3, YARS2, WASHC5, SPTY2D1, PSMA4, PIK3R3, NSMCE2, ERV3-1-ZNF117, ERV3-1, EPHX1, ELAC1, EFCAB13, CYP2R1, BUB1, BAG3, ARPC1B, APMAP, USP19, VMA12, TIGD2, SLC39A10, RPL11,
RIF1, RGS3, RABGGTB, POMGNT1, POLDIP2, PDF, OIP5, NUSAP1, NUDCD1, MPV17, GNAI3, FBH1, CREM, BCAS1, ANKRD16, ANKRD1, ACAP2, ZNF621, USP39, UGGT1, TTC23, RPL26, RPL13A, PTTG1, PSMA6

Factor: PAX6 (paired box 6)
